# Glycolysis

Organism: Rattus norvegicus
Source: PathWhiz, Enrichment Map gene sets
Note: members projected from human orthologs

Genes (11):
Aldob Bpgm Eno1 G6pc1 Galm Gpi Pfkm Pgam2 Pkm Slc2a2 Tpi1l2

Identifier: PW088241
